asbestos-related lung carcinoma
Xenopus laevis, Alliance of Genome Resources disease annotations

Identifier: DOID:7596
Parent terms: is a lung carcinoma
Evidence codes: IEA electronic annotation

Associated genes (6):
- adam28.2.L (ADAM metallopeptidase domain 28, gene 2 L homeolog): marker via orthology, IEA based on ADAM28 (Hsa)
- adam28.2.S (ADAM metallopeptidase domain 28, gene 2 S homeolog): marker via orthology, IEA based on ADAM28 (Hsa)
- kif5a.L (kinesin family member 5A L homeolog): marker via orthology, IEA based on KIF5A (Hsa)
- kif5a.S (kinesin family member 5A S homeolog): marker via orthology, IEA based on KIF5A (Hsa)
- rarb.L (retinoic acid receptor beta L homeolog): implicated via orthology, IEA based on RARB (Hsa)
- rarb.S (retinoic acid receptor beta S homeolog): implicated via orthology, IEA based on RARB (Hsa)
